Organism: Mus musculus
Source: Gene Ontology annotations
Aspect: molecular function
Evidence codes: IEA electronic annotation; ISO sequence orthology; ISS sequence or structural similarity; NAS non-traceable author statement

Genes annotated directly (2):
- Cbr4 (carbonyl reductase 4): enables, IEA; ISS; ISO
- Fasn (fatty acid synthase): enables, IEA; ISS; ISO

Complexes and other annotated entities (1):
- Fatty acid synthase complex: enables, NAS PMID:39979457

GO term: 3-oxoacyl-[acyl-carrier-protein] reductase (NADPH) activity
Catalysis of the reaction: (3R)-3-hydroxyacyl-[acyl-carrier protein] + NADP+ = 3-oxoacyl-[acyl-carrier protein] + NADPH + H+.
Identifier: GO:0004316
Synonyms: 3-oxoacyl-[acyl-carrier protein] reductase activity; 3-oxoacyl-ACP reductase activity
Parent terms: is a oxidoreductase activity, acting on the CH-OH group of donors, NAD or NADP as acceptor
